Chromosome 4 ring syndrome
Homo sapiens, Enrichr library Rare Diseases AutoRIF Gene Lists

Set type: genes associated with a disease
Resource: https://amp.pharm.mssm.edu/geneshot/

Genes (16):
- FADD (Fas associated via death domain)
- BRCA1 (BRCA1 DNA repair associated)
- CASP3 (caspase 3)
- LETM1 (leucine zipper and EF-hand containing transmembrane protein 1)
- SRI (sorcin)
- PITX2 (paired like homeodomain 2)
- CHAT (choline O-acetyltransferase)
- MLH1 (mutL homolog 1)
- BUB1B (BUB1 mitotic checkpoint serine/threonine kinase B)
- BAX (BCL2 associated X, apoptosis regulator)
- FAS (Fas cell surface death receptor)
- FGFR3 (fibroblast growth factor receptor 3)
- NSD2 (nuclear receptor binding SET domain protein 2)
- SRY (sex determining region Y)
- MID1 (midline 1)
- APAF1 (apoptotic peptidase activating factor 1)
